adult heart (part 4 of 4)
Drosophila melanogaster, Alliance of Genome Resources curated wild-type expression

The caudal, pulsatile region of the adult dorsal vessel. It extends from the first to the sixth abdominal segment, lying just below the surface of the cuticle, and has four pairs of ostia (Curtis et al., 1999). It is supported along the midline of the body by a series of paired alary muscles, suspensory fibrils and a rudimentary dorsal diaphragm (Miller, 1950). The caudal end is closed and is attached to the 6th abdominal tergite and to the dorsal wall of the rectal sac. The wall of the heart consists of a single muscular layer containing circular striated fibers and scattered lateral nuclei. On the ventral side, an outer layer or longitudinal muscles extends the whole length except for the caudal end.

Identifier: FBbt:00003154
Parent terms: is a multi-tissue structure; part of adult dorsal vessel
Child terms with annotated genes: adult heart muscle cell (2)

Genes expressed here, continued:
- ref(2)P: (day 14 of adulthood, mass spec); (day 16 of adulthood, mass spec); 41 more
- REG: (day 31 of adulthood, mass spec); (day 18 of adulthood, mass spec); 41 more
- Reg-2: (day 27 of adulthood, mass spec); (day 31 of adulthood, mass spec); 41 more
- regucalcin: (day 30 of adulthood, mass spec); (day 9 of adulthood, mass spec); 41 more
- RFeSP (Rieske iron-sulfur protein): (day 7 of adulthood, mass spec); (day 44 of adulthood, mass spec); 41 more
- rgn (regeneration): (day 18 of adulthood, mass spec); (day 47 of adulthood, mass spec); 41 more
- rhea: (day 36 of adulthood, mass spec); (day 40 of adulthood, mass spec); 41 more
- Rho1: (day 31 of adulthood, mass spec); (day 28 of adulthood, mass spec); 41 more
- RIC-3: (day 17 of adulthood, mass spec); (day 33 of adulthood, mass spec); 41 more
- ringer: (day 8 of adulthood, mass spec); (day 13 of adulthood, mass spec); 41 more
- Rm62: (day 7 of adulthood, mass spec); (day 25 of adulthood, mass spec); 41 more
- RNaseX25: (day 32 of adulthood, mass spec); (day 39 of adulthood, mass spec); 41 more
- RNaseZ: (day 25 of adulthood, mass spec); (day 26 of adulthood, mass spec); 41 more
- Roe1: (day 42 of adulthood, mass spec); (day 33 of adulthood, mass spec); 41 more
- roh: (day 16 of adulthood, mass spec); (day 26 of adulthood, mass spec); 41 more
- RpL10: (day 18 of adulthood, mass spec); (day 25 of adulthood, mass spec); 41 more
- RpL10Ab: (day 18 of adulthood, mass spec); (day 44 of adulthood, mass spec); 41 more
- RpL11: (day 25 of adulthood, mass spec); (day 49 of adulthood, mass spec); 41 more
- RpL12 (Ribosomal protein L12): (day 7 of adulthood, mass spec); (day 14 of adulthood, mass spec); 41 more
- RpL13: (day 33 of adulthood, mass spec); (day 19 of adulthood, mass spec); 41 more
- RpL13A: (day 21 of adulthood, mass spec); (day 11 of adulthood, mass spec); 41 more
- RpL14: (day 48 of adulthood, mass spec); (day 18 of adulthood, mass spec); 41 more
- RpL15: (day 10 of adulthood, mass spec); (day 17 of adulthood, mass spec); 41 more
- RpL17: (day 7 of adulthood, mass spec); (day 46 of adulthood, mass spec); 41 more
- RpL18: (day 28 of adulthood, mass spec); (day 47 of adulthood, mass spec); 41 more
- RpL18A: (day 16 of adulthood, mass spec); (day 27 of adulthood, mass spec); 41 more
- RpL19: (day 18 of adulthood, mass spec); (day 36 of adulthood, mass spec); 41 more
- RpL21: (day 8 of adulthood, mass spec); (day 40 of adulthood, mass spec); 41 more
- RpL22: (day 31 of adulthood, mass spec); (day 28 of adulthood, mass spec); 41 more
- RpL23: (day 11 of adulthood, mass spec); (day 9 of adulthood, mass spec); 41 more
- RpL23A: (day 16 of adulthood, mass spec); (day 9 of adulthood, mass spec); 41 more
- RpL24: (day 47 of adulthood, mass spec); (day 15 of adulthood, mass spec); 41 more
- RpL26: (day 45 of adulthood, mass spec); (day 33 of adulthood, mass spec); 41 more
- RpL27: (day 43 of adulthood, mass spec); (day 49 of adulthood, mass spec); 41 more
- RpL27A: (day 27 of adulthood, mass spec); (day 39 of adulthood, mass spec); 41 more
- RpL28: (day 28 of adulthood, mass spec); (day 16 of adulthood, mass spec); 41 more
- RpL3: (day 8 of adulthood, mass spec); (day 41 of adulthood, mass spec); 41 more
- RpL30: (day 21 of adulthood, mass spec); (day 33 of adulthood, mass spec); 41 more
- RpL31: (day 30 of adulthood, mass spec); (day 28 of adulthood, mass spec); 41 more
- RpL32 (Ribosomal protein L32): (day 8 of adulthood, mass spec); (day 29 of adulthood, mass spec); 41 more
- RpL34b: (day 34 of adulthood, mass spec); (day 49 of adulthood, mass spec); 41 more
- RpL35A: (day 24 of adulthood, mass spec); (day 7 of adulthood, mass spec); 41 more
- RpL36: (day 17 of adulthood, mass spec); (day 46 of adulthood, mass spec); 41 more
- RpL37-1: (day 13 of adulthood, mass spec); (day 21 of adulthood, mass spec); 41 more
- RpL37A: (day 35 of adulthood, mass spec); (day 7 of adulthood, mass spec); 41 more
- RpL38 (Ribosomal protein L38): (day 27 of adulthood, mass spec); (day 17 of adulthood, mass spec); 41 more
- RpL4 (Ribosomal protein L4): (day 37 of adulthood, mass spec); (day 23 of adulthood, mass spec); 41 more
- RpL40: (day 47 of adulthood, mass spec); (day 33 of adulthood, mass spec); 41 more
- RpL5: (day 8 of adulthood, mass spec); (day 17 of adulthood, mass spec); 41 more
- RpL6: (day 46 of adulthood, mass spec); (day 27 of adulthood, mass spec); 41 more
- RpL7: (day 21 of adulthood, mass spec); (day 12 of adulthood, mass spec); 41 more
- RpL7A (Ribosomal protein L7A): (day 17 of adulthood, mass spec); (day 46 of adulthood, mass spec); 41 more
- RpL8: (day 7 of adulthood, mass spec); (day 29 of adulthood, mass spec); 41 more
- RpL9 (Ribosomal protein L9): (day 27 of adulthood, mass spec); (day 41 of adulthood, mass spec); 41 more
- RpLP0: (day 24 of adulthood, mass spec); (day 10 of adulthood, mass spec); 41 more
- RpLP1: (day 12 of adulthood, mass spec); (day 14 of adulthood, mass spec); 41 more
- RpLP2: (day 32 of adulthood, mass spec); (day 34 of adulthood, mass spec); 41 more
- Rpn1: (day 37 of adulthood, mass spec); (day 48 of adulthood, mass spec); 41 more
- Rpn12: (day 10 of adulthood, mass spec); (day 12 of adulthood, mass spec); 41 more
- Rpn13: (day 12 of adulthood, mass spec); (day 23 of adulthood, mass spec); 41 more
- Rpn2: (day 13 of adulthood, mass spec); (day 49 of adulthood, mass spec); 41 more
- Rpn3 (Regulatory particle non-ATPase 3): (day 16 of adulthood, mass spec); (day 31 of adulthood, mass spec); 41 more
- Rpn5: (day 45 of adulthood, mass spec); (day 43 of adulthood, mass spec); 41 more
- Rpn8: (day 8 of adulthood, mass spec); (day 16 of adulthood, mass spec); 41 more
- Rpn9: (day 12 of adulthood, mass spec); (day 23 of adulthood, mass spec); 41 more
- RpS10b: (day 19 of adulthood, mass spec); (day 36 of adulthood, mass spec); 41 more
- RpS11: (day 13 of adulthood, mass spec); (day 48 of adulthood, mass spec); 41 more
- RpS12: (day 31 of adulthood, mass spec); (day 23 of adulthood, mass spec); 41 more
- RpS13: (day 46 of adulthood, mass spec); (day 14 of adulthood, mass spec); 41 more
- RpS14a: (day 49 of adulthood, mass spec); (day 32 of adulthood, mass spec); 41 more
- RpS15 (Ribosomal protein S15): (day 46 of adulthood, mass spec); (day 12 of adulthood, mass spec); 41 more
- RpS15Aa (Ribosomal protein S15Aa): (day 9 of adulthood, mass spec); (day 24 of adulthood, mass spec); 41 more
- RpS15Ab: (day 40 of adulthood, mass spec); (day 22 of adulthood, mass spec); 41 more
- RpS16: (day 39 of adulthood, mass spec); (day 26 of adulthood, mass spec); 41 more
- RpS17: (day 31 of adulthood, mass spec); (day 10 of adulthood, mass spec); 41 more
- RpS18: (day 25 of adulthood, mass spec); (day 49 of adulthood, mass spec); 41 more
- RpS2: (day 42 of adulthood, mass spec); (day 12 of adulthood, mass spec); 41 more
- RpS20: (day 25 of adulthood, mass spec); (day 31 of adulthood, mass spec); 41 more
- RpS21: (day 39 of adulthood, mass spec); (day 41 of adulthood, mass spec); 41 more
- RpS23: (day 20 of adulthood, mass spec); (day 14 of adulthood, mass spec); 41 more
- RpS24: (day 49 of adulthood, mass spec); (day 18 of adulthood, mass spec); 41 more
- RpS25: (day 24 of adulthood, mass spec); (day 17 of adulthood, mass spec); 41 more
- RpS26: (day 19 of adulthood, mass spec); (day 7 of adulthood, mass spec); 41 more
- RpS27: (day 39 of adulthood, mass spec); (day 33 of adulthood, mass spec); 41 more
- RpS28b: (day 14 of adulthood, mass spec); (day 28 of adulthood, mass spec); 41 more
- RpS29: (day 35 of adulthood, mass spec); (day 48 of adulthood, mass spec); 41 more
- RpS3: (day 17 of adulthood, mass spec); (day 14 of adulthood, mass spec); 41 more
- RpS30: (day 17 of adulthood, mass spec); (day 49 of adulthood, mass spec); 41 more
- RpS3A (Ribosomal protein S3A): (day 48 of adulthood, mass spec); (day 32 of adulthood, mass spec); 41 more
- RpS4: (day 36 of adulthood, mass spec); (day 43 of adulthood, mass spec); 41 more
- RpS5a: (day 22 of adulthood, mass spec); (day 41 of adulthood, mass spec); 41 more
- RpS6 (Ribosomal protein S6): (day 41 of adulthood, mass spec); (day 10 of adulthood, mass spec); 41 more
- RpS7: (day 21 of adulthood, mass spec); (day 45 of adulthood, mass spec); 41 more
- RpS8: (day 11 of adulthood, mass spec); (day 23 of adulthood, mass spec); 41 more
- RpS9: (day 43 of adulthood, mass spec); (day 11 of adulthood, mass spec); 41 more
- Rpt6R: (day 15 of adulthood, mass spec); (day 23 of adulthood, mass spec); 41 more
- Rtnl1: (day 36 of adulthood, mass spec); (day 37 of adulthood, mass spec); 41 more
- ru: (adult stage, RT-PCR) PMID:20523889
- rump: (day 32 of adulthood, mass spec); (day 45 of adulthood, mass spec); 41 more
- RyR: (day 20 of adulthood, mass spec); (day 8 of adulthood, mass spec); 41 more
- Sac1: (day 16 of adulthood, mass spec); (day 7 of adulthood, mass spec); 41 more
- Sap-r: (day 8 of adulthood, mass spec); (day 24 of adulthood, mass spec); 41 more
- Sar1 (Secretion-associated Ras-related 1): (day 21 of adulthood, mass spec); (day 25 of adulthood, mass spec); 41 more
- Sc2: (day 8 of adulthood, mass spec); (day 49 of adulthood, mass spec); 41 more
- SC35: (day 23 of adulthood, mass spec); (day 7 of adulthood, mass spec); 41 more
- SCaMC: (day 46 of adulthood, mass spec); (day 22 of adulthood, mass spec); 41 more
- scf: (day 30 of adulthood, mass spec); (day 13 of adulthood, mass spec); 41 more
- SclA: (adult stage, RNA in situ) PMID:23970561
- SclB: (adult stage, RNA in situ) PMID:23970561
- SCOT: (day 28 of adulthood, mass spec); (day 13 of adulthood, mass spec); 41 more
- Scox: (day 32 of adulthood, mass spec); (day 46 of adulthood, mass spec); 41 more
- scramb1: (day 30 of adulthood, mass spec); (day 23 of adulthood, mass spec); 41 more
- scramb2: (day 44 of adulthood, mass spec); (day 40 of adulthood, mass spec); 41 more
- Scsalpha1: (day 47 of adulthood, mass spec); (day 18 of adulthood, mass spec); 41 more
- ScsbetaA: (day 42 of adulthood, mass spec); (day 46 of adulthood, mass spec); 41 more
- scu: (day 19 of adulthood, mass spec); (day 31 of adulthood, mass spec); 41 more
- Sdc: (day 25 of adulthood, mass spec); (day 29 of adulthood, mass spec); 41 more
- SdhA: (day 43 of adulthood, mass spec); (day 33 of adulthood, mass spec); 41 more
- SdhB: (day 26 of adulthood, mass spec); (day 48 of adulthood, mass spec); 41 more
- SdhC (Succinate dehydrogenase, subunit C): (day 30 of adulthood, mass spec); (day 47 of adulthood, mass spec); 41 more
- sea: (day 38 of adulthood, mass spec); (day 13 of adulthood, mass spec); 41 more
- Sec13: (day 16 of adulthood, mass spec); (day 23 of adulthood, mass spec); 41 more
- Sec20 (Secretory 20): (day 19 of adulthood, mass spec); (day 40 of adulthood, mass spec); 41 more
- Sec22: (day 44 of adulthood, mass spec); (day 36 of adulthood, mass spec); 41 more
- Sec5: (day 15 of adulthood, mass spec); (day 26 of adulthood, mass spec); 41 more
- Sec61alpha (Sec61 alpha subunit): (day 37 of adulthood, mass spec); (day 14 of adulthood, mass spec); 41 more
- Sec61beta: (day 14 of adulthood, mass spec); (day 38 of adulthood, mass spec); 41 more
- sel: (day 35 of adulthood, mass spec); (day 44 of adulthood, mass spec); 41 more
- SelT: (day 24 of adulthood, mass spec); (day 45 of adulthood, mass spec); 41 more
- SERCA: (day 30 of adulthood, mass spec); (day 44 of adulthood, mass spec); 42 more
- SerRS: (day 10 of adulthood, mass spec); (day 22 of adulthood, mass spec); 41 more
- sesB: (day 10 of adulthood, mass spec); (day 37 of adulthood, mass spec); 41 more
- SF2 (Splicing factor 2): (day 11 of adulthood, mass spec); (day 19 of adulthood, mass spec); 41 more
- Sf3b1: (day 17 of adulthood, mass spec); (day 38 of adulthood, mass spec); 41 more
- Sfxn1-3: (day 41 of adulthood, mass spec); (day 12 of adulthood, mass spec); 41 more
- Sfxn2: (day 20 of adulthood, mass spec); (day 7 of adulthood, mass spec); 41 more
- Sgp: (day 49 of adulthood, mass spec); (day 46 of adulthood, mass spec); 41 more
- Sgs3: (day 21 of adulthood, mass spec); (day 22 of adulthood, mass spec); 41 more
- Sgs5: (day 12 of adulthood, mass spec); (day 48 of adulthood, mass spec); 41 more
- Sgs5bis: (day 40 of adulthood, mass spec); (day 22 of adulthood, mass spec); 41 more
- Sgs8: (day 21 of adulthood, mass spec); (day 9 of adulthood, mass spec); 41 more
- Sh3beta (Sh3beta): (day 8 of adulthood, mass spec); (day 27 of adulthood, mass spec); 41 more
- shg: (day 41 of adulthood, mass spec); (day 49 of adulthood, mass spec); 41 more
- shi: (day 20 of adulthood, mass spec); (day 39 of adulthood, mass spec); 41 more
- Shmt: (day 45 of adulthood, mass spec); (day 31 of adulthood, mass spec); 41 more
- shot: (day 16 of adulthood, mass spec); (day 36 of adulthood, mass spec); 41 more
- shrb: (day 49 of adulthood, mass spec); (day 16 of adulthood, mass spec); 41 more
- shv (shriveled): (day 25 of adulthood, mass spec); (day 29 of adulthood, mass spec); 41 more
- sick: (day 24 of adulthood, mass spec); (day 45 of adulthood, mass spec); 41 more
- SkpA: (day 32 of adulthood, mass spec); (day 25 of adulthood, mass spec); 41 more
- slgA: (day 18 of adulthood, mass spec); (day 13 of adulthood, mass spec); 41 more
- Slh: (day 39 of adulthood, mass spec); (day 16 of adulthood, mass spec); 41 more
- sls: (day 44 of adulthood, mass spec); (day 37 of adulthood, mass spec); 41 more
- SmB: (day 33 of adulthood, mass spec); (day 19 of adulthood, mass spec); 41 more
- SmE: (day 38 of adulthood, mass spec); (day 17 of adulthood, mass spec); 41 more
- smp-30: (day 20 of adulthood, mass spec); (day 32 of adulthood, mass spec); 41 more
- Snap24: (day 19 of adulthood, mass spec); (day 42 of adulthood, mass spec); 41 more
- sni: (day 17 of adulthood, mass spec); (day 22 of adulthood, mass spec); 41 more
- Snx1: (day 42 of adulthood, mass spec); (day 25 of adulthood, mass spec); 41 more
- Snx3: (day 12 of adulthood, mass spec); (day 39 of adulthood, mass spec); 41 more
- Snx6: (day 25 of adulthood, mass spec); (day 21 of adulthood, mass spec); 41 more
- Sod1: (day 22 of adulthood, mass spec); (day 7 of adulthood, mass spec); 41 more
- Sod2: (day 31 of adulthood, mass spec); (day 45 of adulthood, mass spec); 41 more
- Sodh1: (day 13 of adulthood, mass spec); (day 40 of adulthood, mass spec); 41 more
- Spase22-23: (day 34 of adulthood, mass spec); (day 37 of adulthood, mass spec); 41 more
- Spase25: (day 33 of adulthood, mass spec); (day 18 of adulthood, mass spec); 41 more
- spidey: (day 30 of adulthood, mass spec); (day 22 of adulthood, mass spec); 41 more
- spin: (day 17 of adulthood, mass spec); (day 32 of adulthood, mass spec); 41 more
- Sply: (day 35 of adulthood, mass spec); (day 12 of adulthood, mass spec); 41 more
- Spn: (day 20 of adulthood, mass spec); (day 18 of adulthood, mass spec); 41 more
- Spn42Da (Serpin 42Da): (day 24 of adulthood, mass spec); (day 40 of adulthood, mass spec); 41 more
- Spn42Dd: (day 49 of adulthood, mass spec); (day 12 of adulthood, mass spec); 41 more
- Spn43Ab (Serpin 43Ab): (day 31 of adulthood, mass spec); (day 7 of adulthood, mass spec); 41 more
- spz3: (day 21 of adulthood, mass spec); (day 16 of adulthood, mass spec); 41 more
- sqd: (day 31 of adulthood, mass spec); (day 38 of adulthood, mass spec); 41 more
- sqh: (day 23 of adulthood, mass spec); (day 20 of adulthood, mass spec); 41 more
- Sqor: (day 45 of adulthood, mass spec); (day 41 of adulthood, mass spec); 41 more
- Srlp: (day 31 of adulthood, mass spec); (day 32 of adulthood, mass spec); 41 more
- Srp19 (Signal recognition particle 19): (day 48 of adulthood, mass spec); (day 25 of adulthood, mass spec); 41 more
- Srp72: (day 27 of adulthood, mass spec); (day 38 of adulthood, mass spec); 41 more
- SrpRalpha: (day 31 of adulthood, mass spec); (day 33 of adulthood, mass spec); 41 more
- Ssadh: (day 19 of adulthood, mass spec); (day 41 of adulthood, mass spec); 41 more
- SsRbeta: (day 28 of adulthood, mass spec); (day 26 of adulthood, mass spec); 41 more
- sta: (day 31 of adulthood, mass spec); (day 40 of adulthood, mass spec); 41 more
- Stoml2: (day 13 of adulthood, mass spec); (day 24 of adulthood, mass spec); 41 more
- Strn-Mlck: (day 16 of adulthood, mass spec); (day 28 of adulthood, mass spec); 41 more
- Stt3B: (day 31 of adulthood, mass spec); (day 27 of adulthood, mass spec); 41 more
- sturkopf: (day 22 of adulthood, mass spec); (day 20 of adulthood, mass spec); 41 more
- stwl: (day 43 of adulthood, mass spec); (day 7 of adulthood, mass spec); 41 more
- Su(var)205: (day 25 of adulthood, mass spec); (day 45 of adulthood, mass spec); 41 more
- Sugb (Sugar baby): (day 26 of adulthood, mass spec); (day 27 of adulthood, mass spec); 41 more
- Sumo: (day 29 of adulthood, mass spec); (day 39 of adulthood, mass spec); 41 more
- sun: (day 35 of adulthood, mass spec); (day 22 of adulthood, mass spec); 41 more
- Sur: (adult stage, RT-PCR) PMID:16882722
- Swim: (day 9 of adulthood, mass spec); (day 19 of adulthood, mass spec); 41 more
- Syb: (day 16 of adulthood, mass spec); (day 34 of adulthood, mass spec); 41 more
- Syp: (day 36 of adulthood, mass spec); (day 42 of adulthood, mass spec); 41 more
- Taldo: (day 41 of adulthood, mass spec); (day 38 of adulthood, mass spec); 41 more
- Tango9: (day 30 of adulthood, mass spec); (day 25 of adulthood, mass spec); 41 more
- Tapdelta: (day 28 of adulthood, mass spec); (day 15 of adulthood, mass spec); 41 more
- Tctp: (day 45 of adulthood, mass spec); (day 21 of adulthood, mass spec); 41 more
- TER94: (day 45 of adulthood, mass spec); (day 18 of adulthood, mass spec); 41 more
- TFAM: (day 8 of adulthood, mass spec); (day 16 of adulthood, mass spec); 41 more
- Tg: (day 28 of adulthood, mass spec); (day 16 of adulthood, mass spec); 41 more
- Tig: (day 29 of adulthood, mass spec); (day 45 of adulthood, mass spec); 41 more
- Tim17b: (day 35 of adulthood, mass spec); (day 28 of adulthood, mass spec); 41 more
- Tim23: (day 26 of adulthood, mass spec); (day 9 of adulthood, mass spec); 41 more
- Tim9a: (day 35 of adulthood, mass spec); (day 33 of adulthood, mass spec); 41 more
- Tim9b: (day 49 of adulthood, mass spec); (day 32 of adulthood, mass spec); 41 more
- Timp: (day 43 of adulthood, mass spec); (day 11 of adulthood, mass spec); 41 more
- tin: (adult stage, in situ reporter) PMID:23580199; (adult stage, in situ reporter) PMID:18026101; 2 more
- Tina-1: (day 45 of adulthood, mass spec); (day 28 of adulthood, mass spec); 41 more
- Tm1: (day 28 of adulthood, mass spec); (day 44 of adulthood, in situ reporter); 84 more
- Tm2: (day 43 of adulthood, mass spec); (day 38 of adulthood, mass spec); 41 more
- Tmem214: (day 20 of adulthood, mass spec); (day 48 of adulthood, mass spec); 41 more
- tmod: (day 16 of adulthood, mass spec); (day 34 of adulthood, mass spec); 41 more
- Tom20: (day 49 of adulthood, mass spec); (day 19 of adulthood, mass spec); 41 more
- Tom40 (Translocase of outer membrane 40): (day 12 of adulthood, mass spec); (day 39 of adulthood, mass spec); 41 more
- Top2 (Topoisomerase 2): (day 46 of adulthood, mass spec); (day 18 of adulthood, mass spec); 41 more
- Tpc1: (day 45 of adulthood, mass spec); (day 13 of adulthood, mass spec); 41 more
- Tpi (Triose phosphate isomerase): (day 11 of adulthood, mass spec); (day 16 of adulthood, mass spec); 41 more
- TpnC25D: (day 36 of adulthood, mass spec); (day 39 of adulthood, mass spec); 41 more
- TpnC41C: (day 30 of adulthood, mass spec); (day 29 of adulthood, mass spec); 41 more
- TpnC47D: (day 47 of adulthood, mass spec); (day 46 of adulthood, mass spec); 41 more
- TpnC73F: (day 7 of adulthood, mass spec); (day 16 of adulthood, mass spec); 41 more
- TppII: (day 31 of adulthood, mass spec); (day 43 of adulthood, mass spec); 41 more
- Tps1: (day 37 of adulthood, mass spec); (day 48 of adulthood, mass spec); 41 more
- TRAM: (day 7 of adulthood, mass spec); (day 31 of adulthood, mass spec); 41 more
- Trap1: (day 47 of adulthood, mass spec); (day 13 of adulthood, mass spec); 41 more
- Treh: (day 38 of adulthood, mass spec); (day 16 of adulthood, mass spec); 41 more
- trol: (day 39 of adulthood, mass spec); (day 37 of adulthood, mass spec); 41 more
- Trp1: (day 43 of adulthood, mass spec); (day 13 of adulthood, mass spec); 41 more
- Trx2: (day 26 of adulthood, mass spec); (day 17 of adulthood, mass spec); 41 more
- Trxr1 (Thioredoxin reductase 1): (day 26 of adulthood, mass spec); (day 33 of adulthood, mass spec); 41 more
- Tsf1: (day 37 of adulthood, mass spec); (day 13 of adulthood, mass spec); 41 more
- Tsp42Ea: (day 21 of adulthood, mass spec); (day 8 of adulthood, mass spec); 41 more
- Tsp42Ed: (day 18 of adulthood, mass spec); (day 48 of adulthood, mass spec); 41 more
- Tsp42Ee: (day 34 of adulthood, mass spec); (day 16 of adulthood, mass spec); 41 more
- Tsp42Ef: (day 33 of adulthood, mass spec); (day 32 of adulthood, mass spec); 41 more
- Tsp42Ei: (day 42 of adulthood, mass spec); (day 40 of adulthood, mass spec); 41 more
- Tsp42El: (day 33 of adulthood, mass spec); (day 19 of adulthood, mass spec); 41 more
- Tsp66E: (day 32 of adulthood, mass spec); (day 10 of adulthood, mass spec); 41 more
- Tsp96F: (day 36 of adulthood, mass spec); (day 14 of adulthood, mass spec); 41 more
- tsr (twinstar): (day 28 of adulthood, mass spec); (day 7 of adulthood, mass spec); 41 more
- Tudor-SN: (day 10 of adulthood, mass spec); (day 42 of adulthood, mass spec); 41 more
- twr: (day 17 of adulthood, mass spec); (day 49 of adulthood, mass spec); 41 more
- tzn (tenzing norgay): (day 36 of adulthood, mass spec); (day 28 of adulthood, mass spec); 41 more
- Ubc4: (day 13 of adulthood, mass spec); (day 49 of adulthood, mass spec); 41 more
- udt: (day 13 of adulthood, mass spec); (day 47 of adulthood, mass spec); 41 more
- Uev1A: (day 18 of adulthood, mass spec); (day 44 of adulthood, mass spec); 41 more
- uex: (day 16 of adulthood, mass spec); (day 38 of adulthood, mass spec); 41 more
- UGP: (day 19 of adulthood, mass spec); (day 8 of adulthood, mass spec); 41 more
- Ugt36E1: (day 31 of adulthood, mass spec); (day 13 of adulthood, mass spec); 41 more
- Ugt49B1: (day 22 of adulthood, mass spec); (day 36 of adulthood, mass spec); 41 more
- UK114: (day 18 of adulthood, mass spec); (day 35 of adulthood, mass spec); 41 more
- Unc-115a: (day 25 of adulthood, mass spec); (day 19 of adulthood, mass spec); 41 more
- und: (day 26 of adulthood, mass spec); (day 33 of adulthood, mass spec); 41 more
- up: (day 41 of adulthood, mass spec); (day 18 of adulthood, mass spec); 41 more
- Upf2: (day 46 of adulthood, mass spec); (day 32 of adulthood, mass spec); 41 more
- UQCR-14: (day 28 of adulthood, mass spec); (day 44 of adulthood, mass spec); 41 more
- UQCR-C1: (day 45 of adulthood, mass spec); (day 41 of adulthood, mass spec); 41 more
- UQCR-C2 (Ubiquinol-cytochrome c reductase core protein 2): (day 20 of adulthood, mass spec); (day 38 of adulthood, mass spec); 41 more
- UQCR-Q (Ubiquinol-cytochrome c reductase ubiquinone-binding protein): (day 16 of adulthood, mass spec); (day 13 of adulthood, mass spec); 41 more
- Use1: (day 38 of adulthood, mass spec); (day 26 of adulthood, mass spec); 41 more
- Vago: (day 24 of adulthood, mass spec); (day 10 of adulthood, mass spec); 41 more
- Vamp7: (day 7 of adulthood, mass spec); (day 17 of adulthood, mass spec); 41 more
- Vap33 (VAMP-associated protein 33kDa): (day 10 of adulthood, mass spec); (day 43 of adulthood, mass spec); 41 more
- Vha100-1: (day 44 of adulthood, mass spec); (day 49 of adulthood, mass spec); 41 more
- Vha100-2: (day 40 of adulthood, mass spec); (day 39 of adulthood, mass spec); 41 more
- Vha14-1: (day 7 of adulthood, mass spec); (day 15 of adulthood, mass spec); 41 more
- Vha16-1: (day 30 of adulthood, mass spec); (day 15 of adulthood, mass spec); 41 more
- Vha26: (day 34 of adulthood, mass spec); (day 19 of adulthood, mass spec); 41 more
- Vha36-1: (day 22 of adulthood, mass spec); (day 25 of adulthood, mass spec); 41 more
- Vha44: (day 10 of adulthood, mass spec); (day 15 of adulthood, mass spec); 41 more
- Vha55: (day 27 of adulthood, mass spec); (day 40 of adulthood, mass spec); 41 more
- Vha68-2: (day 22 of adulthood, mass spec); (day 21 of adulthood, mass spec); 41 more
- VhaAC39-1: (day 36 of adulthood, mass spec); (day 18 of adulthood, mass spec); 41 more
- VhaAC45: (day 9 of adulthood, mass spec); (day 19 of adulthood, mass spec); 41 more
- VhaM9.7-b: (day 49 of adulthood, mass spec); (day 12 of adulthood, mass spec); 41 more
- VhaM9.7-c: (day 28 of adulthood, mass spec); (day 19 of adulthood, mass spec); 41 more
- VhaSFD (Vacuolar H[+]-ATPase SFD subunit): (day 20 of adulthood, mass spec); (day 8 of adulthood, mass spec); 41 more
- vib: (day 14 of adulthood, mass spec); (day 35 of adulthood, mass spec); 41 more
- vig: (day 37 of adulthood, mass spec); (day 21 of adulthood, mass spec); 41 more
- Vinc: (day 14 of adulthood, mass spec); (day 39 of adulthood, mass spec); 41 more
- vir-1 (virus-induced RNA 1): (day 9 of adulthood, mass spec); (day 48 of adulthood, mass spec); 41 more
- vkg: (day 22 of adulthood, mass spec); (day 34 of adulthood, mass spec); 41 more
- vnc: (day 39 of adulthood, mass spec); (day 25 of adulthood, mass spec); 41 more
- Vps13: (day 15 of adulthood, mass spec); (day 18 of adulthood, mass spec); 41 more
- Vps20: (day 46 of adulthood, mass spec); (day 21 of adulthood, mass spec); 41 more
- Vps26: (day 40 of adulthood, mass spec); (day 35 of adulthood, mass spec); 41 more
- Vps29: (day 28 of adulthood, mass spec); (day 45 of adulthood, mass spec); 41 more
- Vps35: (day 32 of adulthood, mass spec); (day 24 of adulthood, mass spec); 41 more
- wal: (day 37 of adulthood, mass spec); (day 12 of adulthood, mass spec); 41 more
- whd (withered): (day 16 of adulthood, mass spec); (day 47 of adulthood, mass spec); 41 more
- wupA: (day 8 of adulthood, mass spec); (day 18 of adulthood, mass spec); 41 more
- yip2: (day 21 of adulthood, mass spec); (day 23 of adulthood, mass spec); 41 more
- Yp2: (day 45 of adulthood, mass spec); (day 8 of adulthood, mass spec); 41 more
- Yp3: (day 10 of adulthood, mass spec); (day 45 of adulthood, mass spec); 41 more
- yps: (day 39 of adulthood, mass spec); (day 25 of adulthood, mass spec); 41 more
- Zasp52: (day 12 of adulthood, mass spec); (day 48 of adulthood, mass spec); 41 more
- Zasp66: (day 18 of adulthood, mass spec); (day 13 of adulthood, mass spec); 41 more
- zda: (day 43 of adulthood, mass spec); (day 46 of adulthood, mass spec); 41 more
- zip: (day 33 of adulthood, mass spec); (day 20 of adulthood, mass spec); 41 more
- Zip99C: (day 33 of adulthood, mass spec); (day 42 of adulthood, mass spec); 41 more
- zormin: (day 21 of adulthood, mass spec); (day 48 of adulthood, mass spec); 41 more

Further genes annotated to more specific terms (1):
tup
